# delayed circadian phase

Organism: Mus musculus (genes given as human orthologs)
Source: Harmonizome dataset MPO Gene-Phenotype Associations
Set type: phenotype
Association: gene-phenotype associations from phenotyping studies of knockout mice
Measurement: association by various assays depending on phenotype

decrease in the phase relationship between a temporal synchronizing event (such as light cycle) and a phase reference point of an animal (such as activity onset) (Mammalian Phenotype Ontology, MP_0002565)

Genes (9):
- ADCYAP1R1 (ADCYAP receptor type I)
- BHLHE40 (basic helix-loop-helix family member e40)
- BHLHE41 (basic helix-loop-helix family member e41)
- BMAL1 (basic helix-loop-helix ARNT like 1)
- CRX (cone-rod homeobox)
- NAGLU (N-acetyl-alpha-glucosaminidase)
- NGB (neuroglobin)
- PHLPP1 (PH domain and leucine rich repeat protein phosphatase 1)
- USP2 (ubiquitin specific peptidase 2)

Link: http://www.informatics.jax.org/searches/Phat.cgi?id=MP:0002565
